Disease: Self-improving collodion baby
Species: Homo sapiens
Database: Orphanet rare diseases and associated genes
Description: Self-healing collodion baby (SHCB) is a minor variant of autosomal recessive congenital ichthyosis (ARCI) characterized by the presence of a collodion membrane at birth that heals within the first weeks of life.
Identifier: ORPHA:281122
Parent terms: is a Autosomal recessive congenital ichthyosis

Associated genes (3):
- ALOX12B (arachidonate 12-lipoxygenase, 12R type): disease-causing germline mutation(s), PMID:19890349
- ALOXE3 (arachidonate epidermal lipoxygenase 3): disease-causing germline mutation(s), PMID:19890349
- TGM1 (transglutaminase 1): disease-causing germline mutation(s), PMID:12542526 PMID:19890349
